UBP1 (upstream binding protein 1)
Homo sapiens, ChEA3 tissue library, muscle

Content: genes co-expressed with the factor in samples of this tissue

Co-expressed genes (300):
MTMR2, SEPTIN2, ACTR2, ACTR3, DIMT1, PDIA3, ARF3, ZFP69B, ELOVL5, YWHAB, FERMT2, MAP4K5, TMEM263, KDELR2, NIPA2, GNB1, FUBP3, DHX15, SEC24D, UBLCP1, GANAB, NUS1, PRRC1, SEC31A, UBE2J1,
ARPC5, SLC71A2, SEC63, PDCD6IP, TMEM165, GARS1, RAP1B, GNAQ, CALU, JADE3, SS18, GLS, GNG12, AMMECR1, NRAS, PAPOLA, PXDN, LRRC59, TMEM87B, E2F3, MCTS2, DPY19L1, SQLE, FAR1, RBM12,
SPIN1, CMTM6, B4GALT1, TMX3, ADSS2, SACM1L, ATP1B3, ACLY, ZFP69, DDX5, SLC71A1, AFAP1, TRAF3, C5orf15, ITGB1, WWC2, ADPGK, YWHAZ, TMED7, PARVA, LRP12, PGM3, RAB1A, TMEM248, CKAP4,
RNF145, NUDT11, SGPP1, MTPN, PLK2, ATP11C, TRIM44, UBE2Z, FKBP14, TM9SF3, TMEM181, ADAM10, ARCN1, FAM3C, SLC39A6, MAGED1, CAP1, STT3A, PTBP3, ENTPD7, RAB31, DEGS1, CAPRIN1, ZDHHC13, RP2,
ALDH1L2, CDC50A, DSTNP1, TARS1, CDR2, KIAA0753, SLC35B3, LUZP1, RP3-468K18.6, TPM4, CMTM1, ALG2, SLC7A1, PAWR, ZNF300, CREB3L2, CORO1C, SERP1, YWHAQ, TDG, SSR1, TBC1D9, COPB1, POGLUT2, ERI1,
WDR1, RP1-290F12.3, VAV2, BZW1, TMED2, SEC24A, HMGCR, ERP44, IKBIP, GORASP2, SLC9B2, ADAMTS12, MED1, SEC61A1, MGAT2, FKBP10, ALDH18A1, C2orf66, YWHAH, CNN3, RAB35, TFG, C6orf62, MYO1B, MTHFD1L,
STX2, CALR, SHC1, ARF4, PYCR1, SERPINB8, CDK2AP1, ZMPSTE24, SEPTIN10, ABCE1, SRP72, EXT1, ATP2C1, GAR1, TRIP4, ARF6, UBTD2, M6PR, DTD2, MEX3C, DCAF17, CFAP97, CNOT6, PICALM, TWF1,
ENC1, ELOVL6, KCTD20, MINPP1, HSPA13, PRPF40A, VANGL1, DNAJB11, TOR1A, SMARCAD1, CHSY1, FKBP1A, GALNT10, MORF4L1, SHTN1, TRAM1, GNB4, UTP3, CMPK1, SIPA1L1, RAI14, DDX42, SERPINH1, TM9SF2, MSN,
MARCKS, PKD2, FSTL1, ADD3, ACTB, EIF2S2, SLC30A1, WDFY1, CCNYL1, EIF4G2, PPP4R1, PNMA1, VASP, EXT2, YKT6, RAB5A, HSP90B1, GALNT7, FAM171A1, LASP1, SNX7, PDIA6, KCTD10, HSD17B12, EXTL2,
TNFRSF10B, PHTF1, MAPRE1, RBMS1, ZDHHC20, ELF4, AP2M1, CAPZA1, HDAC2, SYNCRIP, SRSF11, LAMC1, LDAH, C5orf24, NCOA7, AC011290.5, DPY19L3, CSNK1G3, PI4K2A, LRRC42, HS2ST1, TGOLN2, ACTN1, MPZL1, SEC23B,
GNA12, PITPNB, PALM2AKAP2, USB1, DHCR7, FAF2, FADS2, KCTD15, NAP1L5, AMMECR1L, PABPC1, TMEM214, MICAL2, ZFC3H1, C1orf198, TMED9, PRMT6, DYNC1I2, CD164, MAML2, CBX3, SPIN3, DHX9, FAM76B, ELOCP19,
GLT8D1, FAM168B, FN1, TRIM27, RCN2, NIPA1, LIMA1, CHAMP1, HNRNPAB, RDH11, ZC3H7A, U2AF2, ARFIP2, XXYLT1, GATAD2A, SH3GL1, SND1, ZMAT3, ALCAM, PIP4K2A, SLC39A7, CALD1, SLC35A2, SLC39A9, SPARC
